# MEIS2 human tf ARCHS4 coexpression

Organism: Homo sapiens
Source: Enrichr library ARCHS4 TFs Coexp
Set type: genes whose expression correlates most with the named gene across public RNA-seq samples
Resource: http://amp.pharm.mssm.edu/archs4

Genes (299):
ABCC8, ABI2, AC006042.8, AC009299.5, ADCYAP1, ANK2, ANK3, ANKRD30BL, APC, ARHGAP21, ARK2C, ARL10, ASB3, ASTN2, ASXL3, ATP6V0E1P1, AUTS2, BAZ2B, BBS5, BTBD7, BTBD9, C11orf96, C16orf96, C2CD3, CACNA2D1,
CADM1, CADPS, CCDC149, CDH4, CDIN1, CDK4P1, CDK5R1, CDKL5, CELF3, CELSR3, CEP170, CHD7, CHGB, CHL1, CLASP1, CLCN3, CLIP1, CNKSR3, CNTNAP3B, COL9A3, CPE, CPEB3, CROCCP3, CSMD3, CSPG4P12,
CSRNP3, CTNND2, CTTNBP2, CUX2, CXXC4, CYP1A2, CYSLTR1, DACH1, DCX, DEUP1, DGKI, DOK6, DPYSL2, DPYSL3, DRAXIN, EFCAB12, EGR1, EGR3, ELAPOR1, ELAVL4, ELOA3P, EML1, ENC1, ERO1B, ETNK1,
EXOSC6, FAM241A, FAT4, FAXC, FER1L5, FGF14, FLRT1, FLRT2, FOXG1, FRMD4A, FRRS1L, FSD1L, FSIP2, FTO, FUT1, FUT9, FXYD2, G6PC2, GABRB3, GAD2, GLI3, GLRA2, GNE, GNG2, GNG4,
GPR137C, GPR173, GRIN2B, GRM7, GSTA4, HLA-V, HOXA1, HS6ST3, HYDIN2, IGFBPL1, INS, INS-IGF2, INSM1, IRGQ, ISL1, KALRN, KAT6B, KCNH5, KCNK3, KCNV1, KIAA1549, KIDINS220, KIF1B, KIF21A, KIF21B,
KIF26B, KIF3A, KPNA5, LGI4, LHX9, LMO1, LRP1B, LRRC7, LSAMP, MAGI1, MAGI2, MAP2, MAPK10, MARVELD2, MBD5, MCF2L, MEIS1, MGAT4C, MIPOL1, MN1, MORC4, MPPED2, MPV17L, MTCL2, MTUS2,
MYEF2, MYO3A, MYT1, MYT1L, NAV1, NAV3, NBEA, NCAM1, NEBL, NEDD4, NEUROD1, NFASC, NKX2-2, NMNAT2, NOL4, NOVA1, NPAS4, NREP, NSG2, NTRK3, NYAP2, OTP, P2RX5-TAX1BP3, PAK3, PAM,
PAX6, PCDH10, PCDHB9, PCDHGA6, PCLO, PDE10A, PER3, PFKFB2, PGAP1, PHACTR3, PKIA, PLCXD3, PLEKHA6, PLXNA2, PLXNA4, PNMA8A, POU3F2, POU3F3, PPP1R2P6, PPP2R2B, PPY, PPY2P, PTEN, PTPRD, PTPRN,
PTPRN2, PTX4, RAB3B, RALYL, RASAL2, RBFOX2, REPS2, REV3L, RGPD5, RGS17, RGS8, RIN2, RNF182, RNFT2, ROBO1, ROBO2, RP11-192H23.4, RP11-342F17.1, RP11-822E23.6, RP3-403A15.5, RP5-994D16.12, RRAGD, RTN4, SAMD5, SAR1B,
SATB2, SBF2, SBK1, SCG2, SCG3, SCG5, SCGN, SCN3A, SCOC, SEPTIN3, SERTAD4, SETBP1, SHISA9, SHISAL2B, SIM1, SLC30A8, SLC35E3, SLC38A9, SLC8A1, SMAD2, SOX5, SP7, SPIRE1, SRGAP3, SSTR1,
SSTR2, STXBP6, SVOP, SYT16, TANC2, TAOK1, TAS2R12P, TBC1D24, TCAF1, TENM4, TLCD3B, TLL2, TMEM17, TMEM178B, TMOD2, TRIM2, TRMT9B, TRPC5, TSPAN7, TSPYL1, TTC3, TTC34, TUBB2B, UBN2, UCN3,
UNC80, WDPCP, WDR17, WIPF2, WNK2, XKR4, ZBTB20, ZBTB8A, ZBTB8B, ZC2HC1A, ZCWPW2, ZFHX3, ZFHX4, ZFP14, ZKSCAN1, ZNF382, ZNF445, ZNF532, ZNF540, ZNF570, ZNF587, ZNF608, ZNF704, ZNF8
